Gene set: Recent thoughts of suicide or self-harm 20513
Species: Homo sapiens
Database: Enrichr library UK Biobank GWAS v1
Set type: genes mapped to variants associated with a trait
Resource: https://www.ukbiobank.ac.uk/tag/gwas/

Genes (43):
GRM7 PDCD6IP SCN1A THRB PKHD1L1 FSCB MARCKS GRIA3 AR CTNND2 GPX3 CHL1 RBFOX3 SPSB4 KCNIP4 TBL1XR1 HDAC9 SLITRK2 PTER XRCC4 XCL1 SSTR1 LRRC4C CBX7 CAMK1G
HTR1A ADAM18 PIEZO2 KIF5B JOSD1 GATA5 LMO7DN TENM2 ZBBX ARHGAP22 CDK5RAP2 GLUD2 MTX2 CCDC73 DNAH5 TAF9B SEMA6A TMEM74
